Organism: Mus musculus (genes given as human orthologs)
Source: Harmonizome dataset MPO Gene-Phenotype Associations
Set type: phenotype
Association: gene-phenotype associations from phenotyping studies of knockout mice
Measurement: association by various assays depending on phenotype

Genes (44):
- ATF2 (activating transcription factor 2)
- ATG4B (autophagy related 4B cysteine peptidase)
- ATP2B2 (ATPase plasma membrane Ca2+ transporting 2)
- CDH23 (cadherin related 23)
- DLX5 (distal-less homeobox 5)
- ESPN (espin)
- EYA1 (EYA transcriptional coactivator and phosphatase 1)
- FGF10 (fibroblast growth factor 10)
- FGF3 (fibroblast growth factor 3)
- FOXI1 (forkhead box I1)
- GATA3 (GATA binding protein 3)
- GBX2 (gastrulation brain homeobox 2)
- GRXCR1 (glutaredoxin and cysteine rich domain containing 1)
- HES1 (hes family bHLH transcription factor 1)
- HES5 (hes family bHLH transcription factor 5)
- HMX2 (H6 family homeobox 2)
- HMX3 (H6 family homeobox 3)
- HOXA1 (homeobox A1)
- KCNJ10 (potassium inwardly rectifying channel subfamily J member 10)
- KCNQ1 (potassium voltage-gated channel subfamily Q member 1)
- KIT (KIT proto-oncogene, receptor tyrosine kinase)
- LMX1A (LIM homeobox transcription factor 1 alpha)
- LOC102723475 (potassium voltage-gated channel subfamily E regulatory subunit 1B)
- MITF (melanocyte inducing transcription factor)
- MYO6 (myosin VI)
- MYO7A (myosin VIIA)
- OC90 (otoconin 90)
- OTOG (otogelin)
- OTX1 (orthodenticle homeobox 1)
- PAX2 (paired box 2)
- PAX3 (paired box 3)
- PCDH15 (protocadherin related 15)
- PHEX (phosphate regulating endopeptidase X-linked)
- S1PR2 (sphingosine-1-phosphate receptor 2)
- SHH (sonic hedgehog signaling molecule)
- SIX1 (SIX homeobox 1)
- SLC12A2 (solute carrier family 12 member 2)
- SLC26A4 (solute carrier family 26 member 4)
- SOX2 (SRY-box transcription factor 2)
- TBX10 (T-box transcription factor 10)
- TMC1 (transmembrane channel like 1)
- TMIE (transmembrane inner ear)
- TMPRSS3 (transmembrane serine protease 3)
- USH1G (USH1 protein network component sans)

Set: abnormal vestibular saccule morphology
any structural anomaly of the smaller of the two sacs in the vestibule (Mammalian Phenotype Ontology, MP_0006089)
Link: http://www.informatics.jax.org/searches/Phat.cgi?id=MP:0006089
